# rosuvastatin

Organism: Homo sapiens
Source: Harmonizome dataset GeneRIF Biological Term Annotations
Set type: biological term
Association: gene-biological term associations from literature-supported statements describing functions of genes
Measurement: association by literature curation

Genes (22):
SLC22A6, NAMPT, CRP, RELA, MMP13, ABCB1, SLCO1B1, COQ10A, SIRT1, SLC22A8, SLCO1B3, ADIPOQ, MMP9, CD40LG, APOC3, ABCG2, PPARG, APOB, APOE, MMP2, TIMP1, HMGCR
